RNA nuclease activity
Rattus norvegicus, Gene Ontology annotations

Catalysis of the cleavage of phosphodiester bonds in chains of RNA.

Identifier: GO:0004540
Synonyms: ribonuclease activity
Parent terms: is a nuclease activity; is a catalytic activity, acting on RNA
Child terms with annotated genes: RNA endonuclease activity (68); RNA exonuclease activity (39); tRNA-specific ribonuclease activity (18); double-stranded RNA-specific ribonuclease activity (3)
Aspect: molecular function
Evidence codes: IBA biological aspect of ancestor; IDA direct assay; IEA electronic annotation; IKR key residues; ISO sequence orthology

Genes annotated directly (8):
- Rnase4 (ribonuclease A family member 4): enables, IBA; IEA; ISO
- Zc3h12a (zinc finger CCCH type containing 12A): enables, IEA; ISO
- N4bp1 (Nedd4 binding protein 1): enables, IBA; IEA; ISO
- Ang2 (angiogenin, ribonuclease A family, member 2): enables, IEA; ISO
- Rnase1 (ribonuclease A family member 1, pancreatic): enables, IBA; ISO
- Rnase6 (ribonuclease A family member 6): enables, IBA; ISO
- Rnasel (ribonuclease L): enables, IDA PMID:8469023; IEA; IBA; ISO
- Dis3l2 (DIS3-like 3'-5' exoribonuclease 2): enables, IEA; ISO

Genes annotated directly: enables, IEA (7):
- Dis3 (DIS3 exosome endoribonuclease and 3'-5' exoribonuclease)
- Dis3l (DIS3-like exosome 3'-5' exoribonuclease)
- Ern1 (endoplasmic reticulum to nucleus signaling 1)
- Ern2 (endoplasmic reticulum to nucleus signaling 2)
- Helz2 (helicase with zinc finger 2)
- LOC134485113 (meiosis regulator and mRNA stability factor 1-like)
- Marf1 (meiosis regulator and mRNA stability factor 1)

Genes annotated directly: enables, ISO (4):
Ang, Rnase2, Samhd1, Slfn4

Genes annotated directly: enables, IBA (7):
LOC100361866, Rnase1l2, Rnase1l1, Rnase17, Ear1l1, Ear1, Rnase3

Shown not to apply (5):
- Rnase10 (ribonuclease A family member 10): enables, IKR PMID:15676279; IBA
- Rnase12 (ribonuclease A family member 12): enables, IKR PMID:15676279; IBA
- Rnase13 (ribonuclease A family member 13): enables, IKR PMID:15676279; IBA
- Rnase9 (ribonuclease A family member 9): enables, IKR PMID:15676279; IBA
- Samhd1 : enables, ISO

Further genes annotated to more specific terms (95):
- AC118772.1
- Ago2 (argonaute RISC catalytic component 2)
- Ago3 (argonaute RISC catalytic component 3)
- Ago4 (argonaute RISC component 4)
- Ankzf1 (ankyrin repeat and zinc finger peptidyl tRNA hydrolase 1)
- Apex1 (apurinic/apyrimidinic endodeoxyribonuclease 1)
- Bacc1 (BPTF associated chromatin complex component 1)
- Cnot1 (CCR4-NOT transcription complex, subunit 1)
- Cnot2 (CCR4-NOT transcription complex, subunit 2)
- Cnot6 (CCR4-NOT transcription complex, subunit 6)
- Cnot6l (CCR4-NOT transcription complex, subunit 6-like)
- Cnot7 (CCR4-NOT transcription complex, subunit 7)
- Cnot8 (CCR4-NOT transcription complex, subunit 8)
- Cpsf3 (cleavage and polyadenylation specific factor 3)
- Dbr1 (debranching RNA lariats 1)
- Dcp2 (decapping mRNA 2)
- Dicer1 (dicer 1 ribonuclease III)
- Drosha (drosha ribonuclease III)
- Elac1 (elaC ribonuclease Z 1)
- Elac2 (elaC ribonuclease Z 2)
- Endou (endonuclease, poly(U)-specific)
- Endov (endonuclease V)
- Eri1 (exoribonuclease 1)
- Eri2 (ERI1 exoribonuclease family member 2)
- Eri3 (ERI1 exoribonuclease family member 3)
- Exd2 (exonuclease 3'-5' domain containing 2)
- Exog (exo/endonuclease G)
- Exosc10 (exosome component 10)
- Fastkd5 (FAST kinase domains 5)
- Fen1 (flap structure-specific endonuclease 1)
- Ints11 (integrator complex subunit 11)
- Isg20 (interferon stimulated exonuclease gene 20)
- Isg20l1 (interferon stimulated exonuclease gene 20 like 1)
- Isg20l2 (interferon stimulated exonuclease gene 20-like 2)
- Isg20l3 (interferon stimulated exonuclease gene 20 like 3)
- Lactb2 (lactamase, beta 2)
- Las1l (LAS1-like, ribosome biogenesis factor)
- Mblac1 (metallo-beta-lactamase domain containing 1)
- Mrpl44 (mitochondrial ribosomal protein L44)
- Myg1 (MYG1 exonuclease)
- Nob1 (NIN1 (RPN12) binding protein 1 homolog)
- Noct (nocturnin)
- Nudt12 (nudix hydrolase 12)
- Nudt16 (nudix hydrolase 16)
- Nudt16l2 (nudix hydrolase 16 like 2)
- Nynrin (NYN domain and retroviral integrase containing)
- Pan2 (poly(A) specific ribonuclease subunit PAN2)
- Pan3 (poly(A) specific ribonuclease subunit PAN3)
- Parn (poly(A)-specific ribonuclease)
- Pde12 (phosphodiesterase 12)
- Piwil1 (piwi-like RNA-mediated gene silencing 1)
- Piwil2 (piwi-like RNA-mediated gene silencing 2)
- Piwil4 (piwi-like RNA-mediated gene silencing 4)
- Pld3 (phospholipase D family, member 3)
- Pld4 (phospholipase D family, member 4)
- Pld6 (phospholipase D family, member 6)
- Pnldc1 (PARN like ribonuclease domain containing exonuclease 1)
- Pnpt1 (polyribonucleotide nucleotidyltransferase 1)
- Polrmt (RNA polymerase mitochondrial)
- Pop1 (POP1 ribonuclease P/MRP subunit)
- Pop4 (POP4 ribonuclease P/MRP subunit)
- Pop5 (POP5 ribonuclease P/MRP subunit)
- Pop7 (POP7 ribonuclease P/MRP subunit)
- Ppp1r8 (protein phosphatase 1, regulatory subunit 8)
- Prorp (protein only RNase P catalytic subunit)
- Rexo2 (RNA exonuclease 2)
- Rida (reactive intermediate imine deaminase A)
- Rnaseh1 (ribonuclease H1)
- Rnaseh2a (ribonuclease H2, subunit A)
- Rnasek (ribonuclease K)
- RNaseP_nuc
- Rnaset2 (ribonuclease T2)
- RNase_MRP
- Rpp14 (ribonuclease P/MRP subunit p14)
- Rpp21 (ribonuclease P subunit p21)
- Rpp25 (ribonuclease P/MRP subunit p25)
- Rpp30 (ribonuclease P/MRP subunit p30)
- Rpp38 (ribonuclease P/MRP subunit p38)
- Rpp40 (ribonuclease P/MRP subunit p40)
- Rpph1 (ribonuclease P RNA component H1)
- Slfn9 (schlafen family member 9)
- Smg6 (SMG6 nonsense mediated mRNA decay factor)
- Snd1 (staphylococcal nuclease and tudor domain containing 1)
- Supv3l1 (Suv3 like RNA helicase)
- Swt1 (SWT1 RNA endoribonuclease homolog)
- Toe1 (target of EGR1, exonuclease)
- Tsen2 (tRNA splicing endonuclease subunit 2)
- Tsen34 (tRNA splicing endonuclease subunit 34)
- Tsnax (translin-associated factor X)
- Usb1 (U6 snRNA biogenesis phosphodiesterase 1)
- Xrn1 (5'-3' exoribonuclease 1)
- Xrn2 (5'-3' exoribonuclease 2)
- Ybey (ybeY metalloendoribonuclease)
- Zc3h12b (zinc finger CCCH-type containing 12B)
- Zc3h12d (zinc finger CCCH type containing 12D)
